3-beta-hydroxysteroid dehydrogenase [NAD(P)+]/C4-decarboxylase activity
Sus scrofa, Gene Ontology annotations

Catalysis of the reaction: a 3-beta-hydroxysteroid-4-alpha-carboxylate + NADP+ = a 3-oxosteroid + CO2 + NADPH.

Identifier: GO:0000252
Synonyms: 3beta-hydroxy-4beta-methyl-5alpha-cholest-7-ene-4alpha-carboxylate:NAD(P)+ 3-oxidoreductase (decarboxylating); C-3 sterol dehydrogenase (C-4 sterol decarboxylase) activity
Parent terms: is a steroid dehydrogenase activity, acting on the CH-OH group of donors, NAD or NADP as acceptor
Aspect: molecular function
Evidence codes: IEA electronic annotation

Genes annotated directly (1):
- NSDHL (NAD(P) dependent 3-beta-hydroxysteroid dehydrogenase NSDHL): enables, IEA
